Organism: Homo sapiens
Source: Enrichr library HMDB Metabolites
Set type: enzymes and proteins linked to a metabolite
Resource: http://www.hmdb.ca/downloads

Genes (16):
- ENPP1 (ectonucleotide pyrophosphatase/phosphodiesterase 1)
- ENPP3 (ectonucleotide pyrophosphatase/phosphodiesterase 3)
- GAA (alpha glucosidase)
- GALE (UDP-galactose-4-epimerase)
- GALT (galactose-1-phosphate uridylyltransferase)
- GYG1 (glycogenin 1)
- GYG2 (glycogenin 2)
- GYS1 (glycogen synthase 1)
- GYS2 (glycogen synthase 2)
- NUDT14 (nudix hydrolase 14)
- RP11-421P11.2
- SI (sucrase-isomaltase)
- TREH (trehalase)
- UGCG (UDP-glucose ceramide glucosyltransferase)
- UGDH (UDP-glucose 6-dehydrogenase)
- UGP2 (UDP-glucose pyrophosphorylase 2)

Gene set: Uridine diphosphate glucose (HMDB00286)
